# IQ-1

Organism: Homo sapiens
Source: Probes & Drugs

Targets (6):
- MAPK10 (mitogen-activated protein kinase 10): biochemical pActivity 7.0
- MKNK2 (MAPK interacting serine/threonine kinase 2): biochemical pActivity 6.04
- MAPK9 (mitogen-activated protein kinase 9): biochemical pActivity 6.44
- CSNK1D (casein kinase 1 delta): biochemical pActivity 6.42
- MAPK8 (mitogen-activated protein kinase 8): biochemical pActivity 6.62
- PIK3CG (phosphatidylinositol-4,5-bisphosphate 3-kinase catalytic subunit gamma): biochemical pActivity 6.33
